cell-cell recognition (GO:0009988)
Mus musculus, miEAA, GO Annotations indirect mature

microRNAs (3):
mmu-miR-1894-5p mmu-miR-455-3p mmu-miR-671-5p
